adipokinetic hormone binding
Canis lupus familiaris, Gene Ontology annotations

Binding to an adipokinetic hormone. Adipokinetic hormones (AKHs) are peptide hormones that are involved in the mobilization of sugar and lipids from the insect fat body during energy-requiring activities such as flight and locomotion. They also contribute to hemolymph sugar homeostasis.

Identifier: GO:0097004
Synonyms: AKH binding
Parent terms: is a peptide hormone binding
Aspect: molecular function
Evidence codes: IEA electronic annotation

Genes annotated directly (2):
- CMKLR2 (chemerin chemokine-like receptor 2): enables, IEA
- CMKLR1 (chemerin chemokine-like receptor 1): enables, IEA
